# intracellular ammonium homeostasis

Organism: Mus musculus
Source: Gene Ontology annotations
Aspect: biological process
Evidence codes: IDA direct assay

A homeostatic process involved in the maintenance of a steady state level of ammonium within a cell.

Genes annotated directly (1):
- Glul (glutamate-ammonia ligase): involved in, IDA PMID:39541460

Identifier: GO:0097275
Synonyms: cellular ammonia homeostasis; cellular ammonium homeostasis
Parent terms: is a intracellular chemical homeostasis; is a ammonium homeostasis
